# trophectodermal cell proliferation

Organism: Bos taurus
Source: Gene Ontology annotations
Aspect: biological process
Evidence codes: ISS sequence or structural similarity

The proliferation of cells in the trophectoderm.

Genes annotated directly (1):
- ZPR1 (ZPR1 zinc finger): involved in, ISS

Identifier: GO:0001834
Synonyms: trophectoderm cell proliferation
Parent terms: is a cell population proliferation; part of blastocyst growth
